# MBD6 (methyl-CpG binding domain protein 6)

Organism: Homo sapiens
Source: ChEA3 tissue library, prostate
Content: genes co-expressed with the factor in samples of this tissue

Co-expressed genes (300):
TSC2, MAN2C1, SH2B1, MGRN1, NCOR2, PKD1P6, SRRM2, SETD1B, MAPK8IP3, TNS2, PACS1, ARHGEF17, PKD1, MLLT6, LRP1, MLXIP, FBRS, ULK1, KMT2D, KMT2B, SRCAP, LMF1, SGSM2, TMEM198B, MAU2,
SGSH, FOXP4, ATN1, EVL, TUBGCP6, PKD1P1, NPIPA1, PIP5K1C, ZBTB4, MYO15B, HSF4, LENG8, SLC25A29, CSAD, NISCH, NEIL1, TMEM63A, FLYWCH1, DOCK6, CRAMP1, FBXW4, RP11-958N24.1, PACS2, FHIP1B, EP400,
CREBBP, SYMPK, LTBP3, HDAC7, ZMIZ2, BICRA, SEC31B, TOM1L2, SNRNP70, ATG16L2, SF1, KATNIP, RAB11FIP3, CALCOCO1, ADCY6, PLXNA3, SHC2, GIGYF1, SAMD4B, CSNK1D, TBC1D17, CACNA1H, NXF1, ZNF444, ZSCAN18,
GABBR1, HECTD4, CRY2, SMARCC2, INO80E, MZF1, BCAM, ARHGAP17, CACNA1C, TNRC18, AP1G2, ARHGAP1, ZNF423, STAT6, DTX3, MCF2L, IFT140, CLK3, PLXNB2, PNPLA7, SLC27A1, NCKAP5L, FLCN, PHC1, IGSF9B,
SYT7, ABR, FAIM2, TAGLN, WHRN, NUMA1, MEF2D, EME2, CTIF, PPP1R13B, FHIP2B, PML, CRTC3, GAK, TSPAN9, CYBC1, CCDC88C, ZC3H7B, DENND2B, SYVN1, EXD3, ZNF592, FAM193B, TSPOAP1, NATD1,
MADD, SIDT2, NPIPB3, TCF25, ITGA7, ITPKB, CIC, CBX7, DLGAP4, DMWD, SOX13, PHF12, VAMP1, TTLL3, CCDC92, SIN3B, IRAG1, GGA1, RP11-1212A22.1, RIN3, SH3GLB2, TEP1, RABEP2, LCAT, LTBP4,
RP11-5A19.5, NFASC, PRKD2, ZZEF1, ACCS, DMPK, TRPM4, WNK2, TEAD3, FBRSL1, EZH1, ACIN1, ADGRA2, DIP2C, ZMIZ1, BBS1, PRR12, PTPN23, A2M, PTOV1, PER1, COL4A2, CYTH2, SEC16A, ADD1,
PLEKHO2, CBFA2T2, RHBDF1, NFATC4, MARF1, CCDC154, TACC2, PIEZO1, PILRB, ERBB2, SVIL, PLXNB1, TNS1, CAMTA2, TP53I11, PLEKHM1P1, SNX33, HEXD, TPCN1, LRCH4, ARHGEF40, TPSB2, PPP6R2, CIITA, MAP3K12,
ACACB, MAN2A2, SLC12A4, CICP14, ADAM33, KDM4B, PLA2G6, NXPH3, WNK4, PTPRS, POU6F1, CUX2, PHLDB1, DNAH1, GRAMD1A, TAF1C, GTPBP1, COL18A1, D2HGDH, NPIPB5, ATF6B, KDM5D, USP20, IL10RA, PHF21A,
CSRP1, INPPL1, HIC1, SLC25A42, DTX2P1, PRRT2, TMEM94, HGSNAT, SIPA1L3, FBLN1, TRPV1, HDAC5, GTF3C1, NPDC1, FBXL8, KLC1, DNHD1, RTEL1-TNFRSF6B, UNK, IDUA, PLA2G4B, CABIN1, CYTH1, BOC, ANKS3,
CTDSP2, TNRC6C, CREB3L1, CCDC57, BAHCC1, PYROXD2, MAP1A, AKT2, RUSF1, PPP1R12C, NLRC5, CBFA2T3, WNT5B, RP11-192H23.4, SUSD6, GLI1, SORBS3, SEMA4C, ZACN, CCDC159, POLR3E, ADCY4, RAI1, RERE, POGZ,
SORBS1, RGL2, MECP2, RASL12, NR4A1, CLCN7, STAT2, SNED1, GNPTG, CLEC16A, UBALD1, SLC23A2, PDGFRB, NFIC, FOS, ACTA2, CGNL1, DTX1, KSR1, TRIM8, GALNS, MYO1F, VAMP2, SUGP2, EXOC7
